Structure: MSaaaaap
Species: Caenorhabditis elegans
Database: WormBase anatomy annotations
Description: embryonic cell
Identifier: WBbt:0006609
Parent terms: is a embryonic cell

Genes expressed here (5):
- elt-6 (Transcription factor elt-6): WBPaper00004833
- pal-1 (Homeobox protein pal-1): WBPaper00040986
- egl-18 (Putative transcription factor egl-18): WBPaper00004833
- eor-1 (C2H2-type domain-containing protein;Zinc finger protein): WBPaper00040986
- R144.3 (C2H2-type domain-containing protein): WBPaper00040986
